regulation of ATP metabolic process
Homo sapiens, miEAA, miRPathDB GO Biological process mature

microRNAs (13):
hsa-miR-125a-5p, hsa-miR-125b-5p, hsa-miR-15b-5p, hsa-miR-200a-3p, hsa-miR-21-5p, hsa-miR-22-3p, hsa-miR-27a-3p, hsa-miR-34a-3p, hsa-miR-615-3p, hsa-miR-652-3p, hsa-miR-9-3p, hsa-miR-92a-3p, hsa-miR-96-5p
